Organism: Rattus norvegicus
Source: Gene Ontology annotations
Aspect: cellular component
Evidence codes: IBA biological aspect of ancestor; IEA electronic annotation; ISO sequence orthology

Genes annotated directly (2):
- Suclg1: part of, IBA
- Sucla2: part of, IEA; ISO

GO term: succinate-CoA ligase complex (ADP-forming)
A heterodimeric enzyme complex, composed of an alpha and beta chain, most usually found in (but not limited to) bacteria. Functions in the TCA cycle, hydrolyzing succinyl-CoA into succinate and CoA, thereby forming ATP.
Identifier: GO:0009361
Synonyms: succinyl-CoA synthetase, ADP-forming
Parent terms: is a succinate-CoA ligase complex
